Organism: Homo sapiens
Source: miEAA, miRTarBase mature

microRNAs (3):
- hsa-miR-21-5p
- hsa-miR-210-3p
- hsa-miR-31-5p

microRNA set: FOXP3
